# severe pre-eclampsia

Organism: Rattus norvegicus
Source: Alliance of Genome Resources disease annotations
Evidence codes: IEA electronic annotation

A pre-eclampsia that has symptom at least one of the following: SBP of 160mm HG or higher or DPB of 110mm HG or higher on 2 occasions at least 6 hours apart, proteinuria more than 5g in a 24-hour collection, pulmonary edema or cyanosis, oliguria, persistent headaches, epigastric pain and/or impaired liver function, thrombocytopenia, oligohydramnios, decreased fetal growth or placental abruption.

Associated genes (10):
- Acvr1 (activin A receptor type 1): marker via orthology, IEA based on ACVR1 (Hsa)
- Apex1 (apurinic/apyrimidinic endodeoxyribonuclease 1): implicated via orthology, IEA based on APEX1 (Hsa)
- Col4a2 (collagen type IV alpha 2 chain): marker via orthology, IEA based on COL4A2 (Hsa)
- Erap1 (endoplasmic reticulum aminopeptidase 1): marker via orthology, IEA based on ERAP1 (Hsa)
- Gpx3 (glutathione peroxidase 3): marker via orthology, IEA based on GPX3 (Hsa)
- H19 (H19 imprinted maternally expressed transcript): implicated via orthology, IEA based on H19 (Hsa)
- Lnpep (leucyl and cystinyl aminopeptidase): marker via orthology, IEA based on LNPEP (Hsa)
- Mir155 (microRNA 155): marker via orthology, IEA based on MIR155 (Hsa)
- Mir210 (microRNA 210): marker via orthology, IEA based on MIR210 (Hsa)
- Rbp4 (retinol binding protein 4): marker via orthology, IEA based on RBP4 (Hsa)

Further genes annotated to more specific terms (6):
Adamts13 Ahsp Cd40lg Erbb2 Fas Faslg

Identifier: DOID:13129
Synonyms: antepartum severe pre-eclampsia; postpartum severe pre-eclampsia; severe preeclampsia; severe pre-eclampsia, with delivery
Parent terms: is a pre-eclampsia
Child terms with annotated genes: HELLP syndrome (6)
